GO0051482 elevation of cytosolic calcium ion concentration involved in phospholipase c activating g protein coupled signaling pathway
Homo sapiens, miEAA, miRWalk GO mature

microRNAs (19):
hsa-let-7a-5p, hsa-miR-1-3p, hsa-miR-124-3p, hsa-miR-155-5p, hsa-miR-17-5p, hsa-miR-199a-5p, hsa-miR-200c-3p, hsa-miR-203a-3p, hsa-miR-224-5p, hsa-miR-26b-5p, hsa-miR-27b-3p, hsa-miR-30a-5p, hsa-miR-335-5p, hsa-miR-34a-5p, hsa-miR-375-3p, hsa-miR-504-5p, hsa-miR-7-5p, hsa-miR-802, hsa-miR-877-3p
